Organism: Homo sapiens
Source: ChEA3 tissue library, brain
Content: genes co-expressed with the factor in samples of this tissue

Co-expressed genes (300):
FKBP8, MAFK, ARHGDIA, KIF1C, CLIP2, SCAF1, MTSS2, GAS2L1, BSG, ZBTB47, RHOB, EPHX1, ZNF358, NACC1, GRK2, USF2, CADM4, BTBD2, PTPA, RAB5C, FOXO4, CD81, NHERF2, ANAPC2, LAMP1,
SUN2, ARHGAP23, TLE5, MAPK8IP1, NUCB1, RPS6KA4, CTSD, CLPTM1, IRF2BP1, PPP6R1, GRINA, GIT1, SBF1, PRKCSH, DVL1, RAB1B, PNPLA6, LRRC4B, INF2, PKN1, NFIX, NDRG1, OGFR, EVI5L, ITM2C,
TNS2, ADORA1, CAPNS1, TMEM259, PCDHGC3, DPP7, MAP4, INTS1, ZBTB7B, ZCCHC24, ARHGEF2, PPP1R9B, ZC3H7B, SH3GLB2, NBL1, TRIM47, GIPC1, PYGB, PEA15, ITPK1, PRRC2A, TESK1, TNFSF12, FURIN, HCN2,
NSMF, PSAP, CDC42EP1, MINK1, NACC2, TAOK2, ACTN4, PPP1R12C, DNAJB2, TP53INP2, MAZ, ATN1, GNB1, RUSF1, SHISA4, AGAP3, PALM, PLEKHM2, CIC, GSK3A, MLC1, ADGRB2, TSC22D4, TNK2, ABHD8,
BRSK1, AP2A1, GDI1, MAP3K10, GNA11, USP5, CDK18, THRA, SNRNP70, PIP5K1C, APOE, CLUH, GJC2, ITPKB, ASPHD1, ACADVL, ST6GALNAC6, MTCH1, MEGF8, ZMIZ2, GDF1, PLEC, GPC1, FXYD1, TMEM132A,
CST3, PLXND1, SLC25A23, ERF, PDZD4, HIP1R, CSRP1, ARFGAP1, KLHDC3, AJM1, ANXA6, CTSZ, CACNG7, ZNF865, MLF2, DNAJC5, TFE3, KLC2, TOM1L2, HLA-E, DGKZ, HTRA1, IGSF8, BIN1, UPF1,
FLOT1, TSSK5P, U2AF2, FBXW5, ATXN7L3, CEP170B, ASPNAT, HAPLN2, NFE2L1, PLXNB3, TBC1D9B, MGLL, MAPK3, KIFC2, AKT1, LY6E, NRXN2, EEF1A2, HLA-C, ARF3, OLFM2, ABCA2, LMTK3, ADGRL1, APLP1,
ARAP1, SLC22A17, BOK, SEPTIN5, IZUMO4, MAPK8IP3, S100A1, LMTK1, NDRG2, PREX1, STMN3, PKM, SQSTM1, COL16A1, FZR1, ADAM15, PPP2R5B, NCOR2, MLLT6, GNAS, PRKACA, AP2M1, DLG4, DGCR2, ACAP3,
NDST1, NFIC, CERS1, PSD, LLGL1, DAAM2, SENP3, NAPA, UBALD1, PLEKHB1, ABCA3, ZER1, HLA-A, ADD1, GNG7, SNTA1, TICAM1, PARP10, OGDH, TMEM240, ZBTB4, CTXN1, CERCAM, CAPN1, HDAC5,
SOX10, SIRPA, PANX2, WBP2, SEPTIN9, TEKTIP1, MAP2K2, MBOAT7, B3GAT1, CCDC106, JADE2, PPAN-P2RY11, FGF1, PTGDS, CDC42BPB, ZNF853, TMEM151A, PFKP, PER1, CRYAB, FAM107A, PHLDB1, CAMTA2, MYRF, CLSTN1,
PITPNM1, NYAP1, HR, TNPO2, NPDC1, GPR162, SGSM2, PBXIP1, DAB2IP, LTBP3, ARHGEF4, SPATA20, ZYX, ATP1A1, TMCC2, CA11, LIMK1, USP20, LMF2, ITM2B, ISY1-RAB43, ATP6AP1, PACS1, GNAI2, SSH3,
PFKL, ATP6V0E2, ARHGEF25, CLU, FAM131B, RUSC2, LGI3, ATP13A2, SRCIN1, GNAO1, SMG5, BCL2L1, NCS1, MAPRE3, ADAP1, ACO2, ABHD17A, RAB11B, PRKAR1B, APBB1, NOMO1, LRP1, FBXL16, MIB2, ROGDI

Transcription factor: CENPB (centromere protein B)
